Disease: Idiopathic Generalized Epilepsy 19
Species: Homo sapiens
Database: Rat Genome Database disease ontology annotations
Description: An autosomal dominant seizure disorder characterized by onset of variable types of seizures in the first two decades of life conferred by heterozygous mutation in the USP25 gene on chromosome 21q11.
Identifier: DOID:9009280
Synonyms: EIG19
Parent terms: is a Idiopathic Generalized Epilepsy
Evidence codes: IAGP association of genotype and phenotype

Genes annotated directly (1):
- USP25 (ubiquitin specific peptidase 25): IAGP from ClinVar; IAGP from ClinVar PMID:25741868 | susceptibility, IAGP from OMIM
